Relations of Homo sapiens CCER1 in curated interaction databases, through Pathway Commons

CCER1 interacts with CYSRT1 (IntAct/BioGRID) [PMID 32296183]; KRT31 (IntAct/BioGRID) [PMID 25416956]; KRT40 (IntAct/BioGRID) [PMID 25416956]; KRTAP10-3 (BioGRID) [PMID 25416956]; KRTAP4-2 (IntAct/BioGRID) [PMID 32296183]; KRTAP6-2 (IntAct/BioGRID) [PMID 32296183]; KRTAP6-3 (BioGRID) [PMID 32296183]; KRTAP9-3 (IntAct/BioGRID) [PMID 32296183]; MDFI (IntAct/BioGRID/HPRD) [PMID 16189514]; NBPF19 (BioGRID) [PMID 32296183]; NOTCH2NLA (IntAct/BioGRID) [PMID 25416956, 31515488, 32296183]; NOTCH2NLC (IntAct) [PMID 32296183]; PLSCR1 (IntAct/BioGRID/HPRD) [PMID 16189514, 31515488]; RBPMS (IntAct/BioGRID/HPRD) [PMID 16189514]; RIGI (BioGRID) [PMID 32513696]; SPRED1 (IntAct) [PMID 32814053].